Pleura
Homo sapiens, Enrichr library Jensen TISSUES

Set type: genes or proteins expressed in a tissue or cell type
Resource: http://tissues.jensenlab.org/

Genes (10):
ADA, BAP1, BRSK2, CALB2, EFEMP1, MSLN, PES1, PPL, TADA1, UBE2D1
